Organism: Homo sapiens
Source: singleCellBase
Tissue: Epithelium

Markers, PMID 32937591 (3):
CFTR FOXI1 ASCL3

Cell type: Mv ionocytes-like cells (microvillar cell), Epithelium
Papers: Non-neuronal expression of SARS-CoV-2 entry genes in the olfactory system suggests mechanisms underlying COVID-19-associated anosmia
